Organism: Xenopus tropicalis
Source: Gene Ontology annotations
Aspect: biological process
Evidence codes: IBA biological aspect of ancestor

Genes annotated directly (1):
- elp1 (elongator acetyltransferase complex subunit 1): involved in, IBA

GO term: tRNA wobble base 5-methoxycarbonylmethyl-2-thiouridinylation
The process whereby a wobble base uridine residue in a tRNA is modified to 5-methoxycarbonylmethyl-2-thiouridine.
Identifier: GO:0002926
Synonyms: mcm5 modification; mcm5s2U34 biosynthesis; tRNA wobble base 5-methoxycarbonylmethyl-2-thiouridine biosynthesis
Parent terms: is a tRNA wobble uridine modification
